# renal phosphate ion absorption (GO:0097291)

Organism: Homo sapiens
Source: miEAA, GO Annotations indirect mature

microRNAs (28):
- hsa-miR-4779
- hsa-miR-423-5p
- hsa-miR-1321
- hsa-miR-6129
- hsa-miR-6127
- hsa-miR-4276
- hsa-miR-6511a-5p
- hsa-miR-4739
- hsa-miR-6797-5p
- hsa-miR-5190
- hsa-miR-6130
- hsa-miR-4756-5p
- hsa-miR-5007-5p
- hsa-miR-4689
- hsa-miR-6133
- hsa-miR-335-5p
- hsa-miR-877-3p
- hsa-miR-3150b-3p
- hsa-miR-1827
- hsa-miR-1910-3p
- hsa-miR-1249-5p
- hsa-miR-6858-5p
- hsa-miR-4784
- hsa-let-7b-5p
- hsa-miR-765
- hsa-miR-3612
- hsa-miR-4510
- hsa-miR-650
